Organism: Homo sapiens
Source: Gene Ontology annotations
Aspect: molecular function
Evidence codes: EXP inferred from experiment; IDA direct assay; IEA electronic annotation

Genes annotated directly (1):
- ADHFE1 (alcohol dehydrogenase iron containing 1): enables, EXP PMID:16435184; IDA PMID:16435184; IEA

GO term: hydroxyacid-oxoacid transhydrogenase activity
Catalysis of the reaction: (S)-3-hydroxybutanoate + 2-oxoglutarate = acetoacetate + (R)-2-hydroxyglutarate.
Identifier: GO:0047988
Parent terms: is a oxidoreductase activity, acting on CH-OH group of donors
